negative regulation of transcription by RNA polymerase II
Gallus gallus, Gene Ontology annotations

Any process that stops, prevents, or reduces the frequency, rate or extent of transcription mediated by RNA polymerase II.

Identifier: GO:0000122
Synonyms: down regulation of transcription from RNA polymerase II promoter; down-regulation of transcription from RNA polymerase II promoter; downregulation of transcription from RNA polymerase II promoter; inhibition of transcription from RNA polymerase II promoter; negative regulation of transcription from Pol II promoter; negative regulation of transcription from RNA polymerase II promoter
Parent terms: is a regulation of transcription by RNA polymerase II; is a negative regulation of DNA-templated transcription
Regulates: negatively regulates transcription by RNA polymerase II
Child terms with annotated genes: negative regulation of transcription initiation by RNA polymerase II (3); negative regulation of termination of RNA polymerase II transcription (2); negative regulation of snRNA transcription by RNA polymerase II (1)
Aspect: biological process
Evidence codes: IBA biological aspect of ancestor; IDA direct assay; IEA electronic annotation; ISS sequence or structural similarity

Genes annotated directly (10):
- BCL6 (BCL6 transcription repressor): involved in, IEA; IBA; ISS PMID:12817026; ISS PMID:15577913; 4 more
- EN2 (engrailed homeobox 2): involved in, IDA PMID:12642491
- FLCN (folliculin): involved in, ISS; IBA; IEA
- HIPK2 (homeodomain interacting protein kinase 2): involved in, ISS; IEA
- IRF8 (interferon regulatory factor 8): involved in, ISS; IEA
- MED1 (mediator complex subunit 1): involved in, ISS; IEA
- NFE2L1 (nuclear factor, erythroid 2 like 1): involved in, ISS PMID:15308669
- SOX14 (SRY-box 14): involved in, IDA PMID:10473124; IBA
- SOX21 (SRY-box 21): involved in, IDA PMID:10473124; IBA
- TENM2 (teneurin transmembrane protein 2): involved in, IDA PMID:12783990

Genes annotated directly: involved in, IEA; ISS (8):
- HDAC3 (histone deacetylase 3)
- HSF1 (heat shock transcription factor 1)
- SMYD2 (SET and MYND domain containing 2)
- CDC73 (cell division cycle 73)
- LOXL2 (lysyl oxidase like 2)
- PARP1 (poly(ADP-ribose) polymerase 1)
- HDAC9 (histone deacetylase 9)
- CBFA2T3 (CBFA2/RUNX1 translocation partner 3)

Genes annotated directly: involved in, IBA (73):
- A0A8V0XME4
- A0A8V0YYM3
- ATXN1 (ataxin 1)
- ATXN1L (ataxin 1 like)
- BCORL1 (BCL6 corepressor like 1)
- BMI1 (BMI1 proto-oncogene, polycomb ring finger)
- BRMS1L (breast cancer metastasis-suppressor 1-like)
- CABIN1 (calcineurin binding protein 1)
- DNAJB4 (DnaJ heat shock protein family (Hsp40) member B4)
- EHMT1 (euchromatic histone lysine methyltransferase 1)
- GATA1 (GATA binding protein 1 (globin transcription factor 1))
- GATA2 (GATA binding protein 2)
- GATA3 (GATA binding protein 3)
- GATA4 (GATA binding protein 4)
- GATA5 (GATA binding protein 5)
- H2AFYMACROH2A1 (macroH2A.1 histone)
- HES5B (hes family bHLH transcription factor 5B)
- HES6 (hes family bHLH transcription factor 6)
- HESC (hes family bHLH transcription factor 5C)
- INSM2 (INSM transcriptional repressor 2)
- KCNIP3 (potassium voltage-gated channel interacting protein 3)
- KMT5A (lysine methyltransferase 5A)
- LDB1 (LIM domain binding 1)
- LDB2 (LIM domain binding 2)
- LIN37 (lin-37 DREAM MuvB core complex component)
- LMCD1 (LIM and cysteine rich domains 1)
- LOC107051857 (translation initiation factor IF-2-like)
- LOC419888 (bile acid receptor-like)
- LOC426615 (mesoderm induction early response protein 3-like)
- LRRFIP1 (LRR binding FLII interacting protein 1)
- MAEL (maelstrom spermatogenic transposon silencer)
- MBD2 (methyl-CpG binding domain protein 2)
- MBD3 (methyl-CpG binding domain protein 3)
- MIER1 (MIER1 transcriptional regulator)
- MIER2 (MIER family member 2)
- MIER3 (MIER family member 3)
- MTA1 (metastasis associated 1)
- MTA2 (metastasis associated 1 family member 2)
- MTA3 (metastasis associated 1 family member 3)
- N4BP2L2 (NEDD4 binding protein 2 like 2)
- NR0B2 (nuclear receptor subfamily 0 group B member 2)
- NR1I3 (nuclear receptor subfamily 1 group I member 3)
- NR2E1 (nuclear receptor subfamily 2 group E member 1)
- OSR2 (odd-skipped related transciption factor 2)
- PER2 (period circadian clock 2)
- PHF12 (PHD finger protein 12)
- PIAS3 (protein inhibitor of activated STAT 3)
- PPARG (peroxisome proliferator-activated receptor gamma)
- RARA (retinoic acid receptor alpha)
- RARB (retinoic acid receptor beta)
- RIPPLY1 (protein ripply2-like)
- RIPPLY2 (ripply transcriptional repressor 2)
- SAP130 (Sin3A associated protein 130)
- SIN3B (SIN3 transcription regulator family member B)
- SKI (SKI proto-oncogene)
- SKIL (SKI like proto-oncogene)
- SKOR1 (SKI family transcriptional corepressor 1)
- SOX10 (SRY-box 10)
- SOX12 (SRY-box 12)
- SOX2 (SRY-box 2)
- SOX3 (SRY-box 3)
- SOX8 (SRY-box 8)
- TBLX1 (transducin beta like X1)
- TGIF2 (TGFB induced factor homeobox 2)
- THRA (thyroid hormone receptor alpha)
- THRB (thyroid hormone receptor beta)
- ZBTB17 (zinc finger and BTB domain containing 17)
- ZBTB20 (zinc finger and BTB domain containing 20)
- ZBTB24 (zinc finger and BTB domain containing 24)
- ZBTB26 (zinc finger and BTB domain containing 26)
- ZBTB34 (zinc finger and BTB domain containing 34)
- ZNF131 (zinc finger protein 131)
- ZNF467 (zinc finger protein 467)

Genes annotated directly: involved in, IEA (319):
A0A8V0X3P4, A0A8V0XX09, A0A8V0YFC0, A0A8V0YHD2, A0A8V0YNK0, A0A8V0YYC6, A0A8V0ZEX7, A0A8V1A7R6, AEBP1, AEBP2, AES, AMOT, APBB1, AR, ARID5A, ARID5B, ARX, ASCL1, ASCL2, ASCL4, ATF4, ATN1, BACH1, BACH2, BATF3,
BCL11A, BIN1, BMP6, C1QBP, C2H8ORF76, CALR, CAV1, CBX5, CD36, CDX2, CGGBP1, CHD5, CNBP, CNOT1, CPEB3, CREB3L1, CREBBP, CRY1, CRY2, CRYM, CTBP1, CTCF, CTNNBIP1, CTNND1, CTR9,
CUX2, CXXC5, DAB2, DAB2IP, DACH1, DACT1, DCAF1, DDX20, DDX5, DEAF1, DLG1, DLL4, DNAJA3, DNMT3A, DR1, DUSP26, E2F1, E2F6, E2F7, E2F8, E4F1, EDNRB, ELK3, ELK4, EN1,
EOMES, EP300, ESR1, ESR2, ETS2, ETV3, ETV5, ETV7, EZR, FASLG, FBLN5, FBP1, FERD3L, FEZF1, FEZF2, FNIP2, FOXJ1, FOXK1, FOXK2, FOXM1, FOXO1, FOXP1, FOXP2, FOXP4, FOXQ1,
FRK, FST, FZD6, GATAD2B, GFI1, GFI1B, GLI3, GLIS1, GLIS2, GLTSCR2, GSC, GTF2IRD1, HAND1, HDAC1, HDAC10, HDAC2, HDAC4, HDAC7, HESX1, HHEX, HIC1, HIC2, HINFP, HIVEP1, HMGB2,
HNRNPU, HOXB13, HOXD9, HSF4, ID1, ID4, IGF2, IKZF5, IMPACT, IRF2BPL, IRX1, IRX2, ISL1, JARID2, JUN, JUND, KAT2A, KAT2B, KDM1A, KDM2A, KLF11, KLF12, KLF7, KLF8, LARP7,
LCOR, LOC107048990, LOC107050177, LOC107053919, MAX, MAZ, MBIP, MCPH1, MDM2, MEF2A, MEF2C, MITF, MLXIPL, MNT, MORC4, MOSPD1, MSX1, MSX2, MXD1, MXD3, MXI1, MYB, MYC, MYOZ1, MYOZ2,
NCK1, NEDD4, NFATC2, NFATC3, NFIL3, NFIX, NFKB1, NIF3L1, NKX2-5, NKX3-1, NKX3-2, NKX6-2, NKX6-3, NOC2L, NOG, NOTCH1, NR0B1, NR3C1, NR4A3, OTP, OTUD7B, OVOL3, P79775, PAF1, PARK2,
PARP9, PAWR, PAX6, PCGF6, PHF19, PHF6, PLA2G10, PLK1, PLK3, POU4F1, POU4F2, PPID, PRDM1, PRDM12, PRDM16, PRDM2, PRDM5, PRDM6, PROX1, PROX2, PRRX1, PSEN1, PSMD10, PTCH1, PTPRC,
PURA, RBPJ, REST, RIF1, RPL23, RREB1, RTF1, RUNX3, RXRA, SALL1, SAMD7, SAP30, SARS1, SATB1, SDCBP, SEMA4D, SFPQ, SFRP4, SIRT1, SIRT2, SMAD5, SNW1, SOX30, SP3, SPDEF,
SRC, SREBF2, SUFU, SUPT4H1, SUPT5H, SUZ12, TADA3, TAF3, TAF7, TBX15, TBX2, TBX20, TBX21, TBX22, TBX3, TBXT, TCF3, TCF7L2, TCFL5, TFAP2C, TFEC, THAP5, THAP8, TNFSF11, TPR,
TRAF6, TRIB1, TRIM37, TRPV1, TRPV4, TWIST1, UBE2I, UHRF1, VAX1, VSX2, WFS1, WT1, WWC1, WWC2, WWC3, WWP2, YAP1, YEATS2, YWHAZ, YY2, ZBTB18, ZBTB21, ZBTB32, ZBTB42, ZBTB46,
ZBTB5, ZBTB7B, ZBTB8A, ZC3H12A, ZC3H4, ZC3H6, ZEB1, ZEB2, ZFHX3, ZHX2, ZMYND8, ZNF148, ZNF536, ZNF608, ZNF652, ZNF750, ZNF76, ZNF7L, ZNF800

Genes annotated directly: involved in, IBA; IEA (47):
- NR1H3 (nuclear receptor subfamily 1 group H member 3)
- PPARA (peroxisome proliferator activated receptor alpha)
- ZGPAT (zinc finger CCCH-type and G-patch domain containing)
- BHLHE41 (basic helix-loop-helix family member e41)
- NR2F2 (nuclear receptor subfamily 2 group F member 2)
- NR1D2 (nuclear receptor subfamily 1 group D member 2)
- NCOR1 (nuclear receptor corepressor 1)
- USP2 (ubiquitin specific peptidase 2)
- URI1 (URI1 prefoldin like chaperone)
- NR2F6 (nuclear receptor subfamily 2 group F member 6)
- NCOR2 (nuclear receptor corepressor 2)
- SUDS3 (SDS3 homolog, SIN3A corepressor complex component)
- DNAJB1 (DnaJ heat shock protein family (Hsp40) member B1)
- TGIF1 (TGFB induced factor homeobox 1)
- OSR1 (odd-skipped related transciption factor 1)
- NFX1 (nuclear transcription factor, X-box binding 1)
- SOX11 (SRY-box 11)
- NR2F1 (nuclear receptor subfamily 2 group F member 1)
- PPP1R36 (protein phosphatase 1 regulatory subunit 36)
- BCOR (BCL6 corepressor)
- CBX2 (chromobox 2)
- SIN3A (SIN3 transcription regulator family member A)
- VDR (vitamin D (1,25- dihydroxyvitamin D3) receptor)
- FHL2 (four and a half LIM domains 2)
- HEYL (hes related family bHLH transcription factor with YRPW motif like)
- PCGF2 (polycomb group ring finger 2)
- EED (embryonic ectoderm development)
- ZFPM2 (zinc finger protein, FOG family member 2)
- GATA6 (GATA binding protein 6)
- NR1D1 (nuclear receptor subfamily 1 group D member 1)
- A0A8V0YYW8
- DNMT3B (DNA methyltransferase 3 beta)
- SOX9 (SRY-box 9)
- MACROH2A2 (macroH2A.2 histone)
- HES1 (hes family bHLH transcription factor 1)
- ZFPM1 (zinc finger protein, FOG family member 1)
- LYAR (Ly1 antibody reactive)
- SOX1 (SRY-box 1)
- BHLHE40 (basic helix-loop-helix family member e40)
- ZNF366 (zinc finger protein 366)
- PER3 (period circadian clock 3)
- NRIP1 (nuclear receptor interacting protein 1)
- RIPPLY3 (ripply transcriptional repressor 3)
- A0A8V0XY91
- CBX8 (chromobox 8)
- HEY1 (hes related family bHLH transcription factor with YRPW motif 1)
- A0A8V0YA64

Genes annotated directly: involved in, IEA; IBA (5):
ZBTB14, ID3, HEXIM1, GATAD2A, ID2

Genes annotated directly: involved in, ISS (6):
- CCND1 (cyclin D1)
- FOXD3 (forkhead box D3)
- TCF21 (transcription factor 21)
- ZBTB7A (zinc finger and BTB domain containing 7A)
- RBBP7 (RB binding protein 7, chromatin remodeling factor)
- STRAP (serine/threonine kinase receptor associated protein)

Further genes annotated to more specific terms (4):
- ZNF451 (zinc finger protein 451)
- SCAF4 (SR-related CTD associated factor 4)
- SCAF8 (SR-related CTD associated factor 8)
- A0A8V0XFM8
